Organism: Homo sapiens
Source: Harmonizome dataset DepMap CRISPR Gene Dependency
Set type: cell line
Association: gene-cell line associations by sensitivity of cell line to gene knockdown
Measurement: relative cell proliferation

Genes (236):
NR1H2, FRA10AC1, PEX2, USP54, TOP1MT, TENT2, PEX3, NUDT13, PEX12, TGFBR3, PEX16, ACSL1, PEX19, HSD17B4, SENP2, PEX26, TRMU, OR5M9, SPOCK2, CRB3, SLC22A9, OTUD6B, ACOX1, FITM2, CWF19L1,
PEX10, OR5T2, TMEM38B, NDUFAF5, COQ6, RNF41, ACBD5, COX14, COQ3, METTL2B, ATE1, AMFR, PEX5, BSCL2, CRIPT, ACSL4, CPSF7, ABCA1, CDH1, CACNA2D2, LIG3, MLEC, OR14I1, BCAP31, ABCD1,
CREBBP, RPH3A, TSC1, PEX6, CAMKV, F11R, ALG3, NYNRIN, CTNNA1, ALG6, LEO1, COQ7, AFMID, S100A12, NUBPL, PEX1, EDEM1, GTPBP10, MTRFR, RXRA, PLA2G12B, RTN4IP1, P4HB, COQ5, TMEM41A,
OTUB1, RIC8A, FANCG, FOXRED1, FUS, CRK, FDX1, NFYA, PQBP1, TGFBR1, RB1CC1, IPO8, VPS36, DHRS1, NGF, DUSP29, ZW10, PARD6B, BRME1, SESN3, ZNF653, LRIG3, ATG9A, MTRES1, MDH1,
TCP11L1, AHNAK, ESYT1, CHTOP, DHX35, MRPL42, QPCTL, MYLIP, RBIS, GRSF1, MTG1, PIGU, NSRP1, FASTKD4, NDUFAF6, QTGAL, TSC2, PALB2, EIF4E3, DMAC2, PPCDC, FANCL, ALG8, MTERF3, LRIG2,
CRACD, OXLD1, PEX13, XPR1, MRM3, PGLYRP3, NDUFAF4, LRRC43, NSFL1C, SFR1, SPTLC2, BLM, EPB41L5, UGP2, OXSM, OR7G1, SUPT20H, TMEM252, MCEMP1, GLMN, C3orf22, EXOC7, TMEM215, WAPL, OR4K2,
JUNB, TNS3, UBE2G2, EMC6, ZC3H4, MS4A8, ALDH8A1, HIGD2A, GFM2, NSMCE4A, CNOT4, CNOT10, PMM2, ZFR, GPATCH1, PXN, MRPL22, WFDC9, TOMM6, PDS5B, DEFB131A, SPAG17, FANCI, SRRD, SREBF1,
PTPN1, MAPKAPK5, COA6, PDSS1, CIP2A, SPRING1, OR6K3, IQCF3, NDUFA3, OR4A16, ERCC6, TRMT6, RMI2, OR9K2, OR1I1, NDUFA5, PGM3, CEPT1, CDK13, YBEY, SMG9, NDUFA1, C2orf80, ANG, SHLD2,
VPS35L, SLC30A9, ATP2B1, TOX2, ASB3, NUP37, MYOZ1, OR1G1, FASTKD5, GANAB, ACSL3, CYB5R4, TFG, DLD, KIDINS220, ACAD9, THOC6, TIPARP, NOS1, SPRR4, ALG12, IST1, UBE2K, DERL2, IL40,
BRAP, DOCK3, GPR83, ARHGEF7, PAN2, COX19, NDUFA9, MARK2, NDUFAF3, TEAD1, TAC3

Set: HUPT3
Pancreatic Adenocarcinoma cell line (Cancer Dependency Map)
Link: https://depmap.org/portal/cell_line/ACH-000118
